Gene set: MP:0003382 straub tail
Species: Mus musculus
Database: Enrichr library MGI Mammalian Phenotype 2017
Set type: genes associated with a phenotype

Genes (28):
Ap3s2, Cacna1b, Cbln3, Clstn1, Cog3, Comt, Ctsd, Ahrr, Dnase1l2, Elmod1, Etfbkmt, Fam151b, Ino80, Klf14, Leprotl1, Mapkbp1, Mcam, Myo7a, Ndfip2, Ndufs4, Popdc3, Rilpl1, Rnf10, Rnf144b, Slc1a3,
Slc47a1, Thra, Wsb2
